Gene set: neuron projection guidance
Species: Homo sapiens
Database: Harmonizome dataset GO Biological Process Annotations 2025
Description: The process in which the migration of a neuron projection is directed to a specific target site in response to a combination of attractive and repulsive cues. (Gene Ontology, GO_0097485)
Link: http://amigo.geneontology.org/amigo/term/GO:0097485
Set type: biological process
Association: gene-biological process associations from curated gene annotations
Measurement: association by literature curation

Genes (133):
- PRKCQ (protein kinase C theta)
- NFASC (neurofascin)
- EPHA4 (EPH receptor A4)
- ENAH (ENAH actin regulator)
- EPHA10 (EPH receptor A10)
- NTN3 (netrin 3)
- NTN4 (netrin 4)
- CDK5R1 (cyclin dependent kinase 5 regulatory subunit 1)
- BOC (BOC cell adhesion associated, oncogene regulated)
- SCN1B (sodium voltage-gated channel beta subunit 1)
- SEMA3A (semaphorin 3A)
- LGI1 (leucine rich glioma inactivated 1)
- ARHGAP35 (Rho GTPase activating protein 35)
- SOS1 (SOS Ras/Rac guanine nucleotide exchange factor 1)
- LYPLA2 (lysophospholipase 2)
- NRP2 (neuropilin 2)
- DSCAM (DS cell adhesion molecule)
- KLF7 (KLF transcription factor 7)
- PALLD (palladin, cytoskeletal associated protein)
- LGR6 (leucine rich repeat containing G protein-coupled receptor 6)
- GLI2 (GLI family zinc finger 2)
- PLEKHG4 (pleckstrin homology and RhoGEF domain containing G4)
- NRXN3 (neurexin 3)
- EPHB2 (EPH receptor B2)
- NEXN (nexilin F-actin binding protein)
- NRP1 (neuropilin 1)
- RPS6KA5 (ribosomal protein S6 kinase A5)
- SEMA6C (semaphorin 6C)
- CNTN1 (contactin 1)
- BDNF (brain derived neurotrophic factor)
- EFNB1 (ephrin B1)
- NRXN1 (neurexin 1)
- NOTCH1 (notch receptor 1)
- SHH (sonic hedgehog signaling molecule)
- KIAA1755 (KIAA1755)
- L1CAM (L1 cell adhesion molecule)
- EFNB3 (ephrin B3)
- NOTCH2 (notch receptor 2)
- SEMA7A (semaphorin 7A (JohnMiltonHagen blood group))
- EPHA3 (EPH receptor A3)
- SEMA3F (semaphorin 3F)
- NRCAM (neuronal cell adhesion molecule)
- KIF5B (kinesin family member 5B)
- EFNA5 (ephrin A5)
- VASP (vasodilator stimulated phosphoprotein)
- EPHA6 (EPH receptor A6)
- EVL (Enah/Vasp-like)
- CYFIP2 (cytoplasmic FMR1 interacting protein 2)
- EPHA7 (EPH receptor A7)
- KALRN (kalirin RhoGEF kinase)
- SEMA6A (semaphorin 6A)
- BSG (basigin (Ok blood group))
- CNTN5 (contactin 5)
- NOTCH3 (notch receptor 3)
- TUBB3 (tubulin beta 3 class III)
- EPHB6 (EPH receptor B6)
- POU4F2 (POU class 4 homeobox 2)
- USP33 (ubiquitin specific peptidase 33)
- CNTN4 (contactin 4)
- ARHGEF40 (Rho guanine nucleotide exchange factor 40)
- SEMA3G (semaphorin 3G)
- KIF5C (kinesin family member 5C)
- SEMA5A (semaphorin 5A)
- TRIO (trio Rho guanine nucleotide exchange factor)
- KIF5A (kinesin family member 5A)
- ARHGEF25 (Rho guanine nucleotide exchange factor 25)
- SEMA4D (semaphorin 4D)
- PLA2G10 (phospholipase A2 group X)
- NEO1 (neogenin 1)
- PLEKHG4B (pleckstrin homology and RhoGEF domain containing G4B)
- DAG1 (dystroglycan 1)
- CNTN6 (contactin 6)
- SEMA4C (semaphorin 4C)
- SLIT2 (slit guidance ligand 2)
- CXCL12 (C-X-C motif chemokine ligand 12)
- SEMA3C (semaphorin 3C)
- RELN (reelin)
- PTPRJ (protein tyrosine phosphatase receptor type J)
- MYCBP2 (MYC binding protein 2)
- RET (ret proto-oncogene)
- PTK2 (protein tyrosine kinase 2)
- ANOS1 (anosmin 1)
- CYFIP1 (cytoplasmic FMR1 interacting protein 1)
- SEMA4B (semaphorin 4B)
- ROBO3 (roundabout guidance receptor 3)
- OTX2 (orthodenticle homeobox 2)
- PLXNA1 (plexin A1)
- UNC5C (unc-5 netrin receptor C)
- EMB (embigin)
- SEMA4A (semaphorin 4A)
- EFNA4 (ephrin A4)
- SEMA3D (semaphorin 3D)
- LZTS1 (leucine zipper tumor suppressor 1)
- EFNA2 (ephrin A2)
- WNT5A (Wnt family member 5A)
- PLXNA4 (plexin A4)
- DRAXIN (dorsal inhibitory axon guidance protein)
- DCC (DCC netrin 1 receptor)
- EFNB2 (ephrin B2)
- SEMA4G (semaphorin 4G)
- SIAH1 (siah E3 ubiquitin protein ligase 1)
- EFNA3 (ephrin A3)
- EFNA1 (ephrin A1)
- IGSF9 (immunoglobulin superfamily member 9)
- TNR (tenascin R)
- PTPRU (protein tyrosine phosphatase receptor type U)
- SEMA3E (semaphorin 3E)
- SEMA6B (semaphorin 6B)
- EPHB1 (EPH receptor B1)
- SLIT3 (slit guidance ligand 3)
- ROBO2 (roundabout guidance receptor 2)
- SEMA4F (ssemaphorin 4F)
- PTPRH (protein tyrosine phosphatase receptor type H)
- PLXNA3 (plexin A3)
- ROBO4 (roundabout guidance receptor 4)
- FEZ2 (fasciculation and elongation protein zeta 2)
- CDK5R2 (cyclin dependent kinase 5 regulatory subunit 2)
- EPHA5 (EPH receptor A5)
- SEMA6D (semaphorin 6D)
- NPTN (neuroplastin)
- FYN (FYN proto-oncogene, Src family tyrosine kinase)
- UNC5D (unc-5 netrin receptor D)
- EPHA8 (EPH receptor A8)
- DPYSL5 (dihydropyrimidinase like 5)
- MYPN (myopalladin)
- CNTN2 (contactin 2)
- EPHB3 (EPH receptor B3)
- DSCAML1 (DS cell adhesion molecule like 1)
- RYK (receptor like tyrosine kinase)
- KIFC2 (kinesin family member C2)
- SEMA5B (semaphorin 5B)
- OPHN1 (oligophrenin 1)
- SEMA3B (semaphorin 3B)
